Organism: Rattus norvegicus
Source: PathWhiz, Enrichment Map gene sets
Note: members projected from human orthologs

Genes (7):
- Hrh1 (histamine receptor H 1)
- Plcb1 (phospholipase C beta 1)
- Prkcb (protein kinase C, beta)
- Gnaq (G protein subunit alpha q)
- Nfkb1 (nuclear factor kappa B subunit 1)
- Itpr1 (inositol 1,4,5-trisphosphate receptor, type 1)
- Gnb1 (G protein subunit beta 1)

Pathway: Bromodiphenhydramine H1-Antihistamine Action
Identifier: PW059740
